GO term: transmembrane ascorbate ferrireductase activity
Species: Danio rerio
Database: Gene Ontology annotations
Description: Oxidation of Fe(3+) to Fe(2+) on the outer side of a membrane coupled to the reduction of L-ascorbate to monodehydro-L-ascorbate radical on the inner side of a membrane. Electrons get transferred across the membrane during the reaction.
Identifier: GO:0140571
Synonyms: ascorbate-cytochrome b5 reductase activity; L-ascorbate-cytochrome-b5 reductase activity; L-ascorbate:ferricytochrome-b5 oxidoreductase activity
Parent terms: is a oxidoreduction-driven active transmembrane transporter activity; is a oxidoreductase activity, acting on metal ions
Aspect: molecular function
Evidence codes: IBA biological aspect of ancestor; IEA electronic annotation; ISS sequence or structural similarity

Genes annotated directly (3):
- cybrd1 (cytochrome b reductase 1): enables, IEA; ISS; IBA
- cyb561a3a (cytochrome b561 family, member A3a): enables, IEA; ISS; IBA
- cyb561a3b (cytochrome b561 family, member A3b): enables, IEA
